Curated Gene Ontology annotations of one organism
Evidence codes: EXP inferred from experiment; IC inferred by curator; IDA direct assay; IEP expression pattern; IMP mutant phenotype; ISS sequence or structural similarity; NAS non-traceable author statement; ND no data

cellular_component (cellular component, GO:0005575)
- TL1 (Thaumatin-like protein 1a): is active in, ND
- P83336 (Thaumatin-like protein 1b): is active in, ND

cytoplasm (cellular component, GO:0005737)
- ADH (Alcohol dehydrogenase): located in, ISS
- HAL3 (Phosphopantothenoylcysteine decarboxylase HAL3): located in, IDA PMID:32761275

cytosol (cellular component, GO:0005829)
- AMADH1 (Aminoaldehyde dehydrogenase 1, peroxisomal): located in, IDA PMID:26296314

eukaryotic translation initiation factor 2 complex (cellular component, GO:0005850)
- P55871 (Eukaryotic translation initiation factor 2 subunit beta): part of, ISS; part of, ISS PMID:31836389

peroxisome (cellular component, GO:0005777)
- AMADH2 (Aminoaldehyde dehydrogenase 2, peroxisomal): located in, IDA PMID:26296314

plasma membrane (cellular component, GO:0005886)
- HAL3: located in, IDA PMID:32761275

alcohol metabolic process (biological process, GO:0006066)
- AAT1RGA (Alcohol acyl transferase 1 allele RGa): involved in, IDA PMID:24661745
- AAT1GSA (Alcohol acyl transferase 1 allele GSa): involved in, IDA PMID:24661745
- AAT1RGC (Alcohol acyl transferase 1 allele RGc): involved in, ISS
- AAT1GSB (Alcohol acyl transferase 1 allele GSb): involved in, ISS
- AAT2 (Alcohol acyl transferase 2): involved in, ISS
- AAT1-GSC (Alcohol acyl transferase 1 allele GSc): involved in, ISS
- AAT1RGB (Alcohol acyl transferase 1 allele RGb): involved in, ISS
- AAT1GSD (Alcohol acyl transferase 1 allele GSd): involved in, ISS

aldehyde metabolic process (biological process, GO:0006081)
- Q9ZPB7 (Aldehyde dehydrogenase family 7 member A1): involved in, ISS

biological_process (biological process, GO:0008150)
- TL1: involved in, ND
- P83336: involved in, ND

cellular detoxification (biological process, GO:1990748)
- MT2 (Metallothionein-like protein type 3): involved in, ISS

cellular detoxification of aldehyde (biological process, GO:0110095)
- AMADH2: involved in, IDA PMID:26296314
- AMADH1: involved in, IDA PMID:26296314

cytoplasmic translational initiation (biological process, GO:0002183)
- P55871: involved in, ISS PMID:31836389

ethylene biosynthetic process (biological process, GO:0009693)
- ACS-1 (1-aminocyclopropane-1-carboxylate synthase): involved in, IC PMID:11470512

fruit ripening, climacteric (biological process, GO:0009836)
- AAT1RGA: involved in, IEP; involved in, IEP PMID:24661745
- AAT1GSA: involved in, IEP PMID:24661745
- AAT1RGC: involved in, IEP PMID:24661745
- CAS1 (L-3-cyanoalanine synthase 1, mitochondrial): involved in, IDA PMID:17333023
- AAT1GSB: involved in, IEP PMID:24661745
- CAS2 (L-3-cyanoalanine synthase 2, mitochondrial): involved in, IDA PMID:17333023
- AAT2: involved in, IEP
- AAT1-GSC: involved in, IEP PMID:24661745
- AAT1GSD: involved in, IEP PMID:24661745

positive regulation of response to salt stress (biological process, GO:1901002)
- HAL3: acts upstream of positive effect, IMP PMID:32761275

regulation of root development (biological process, GO:2000280)
- HAL3: acts upstream of or within positive effect, IMP PMID:32761275

response to ethylene (biological process, GO:0009723)
- AAT1RGA: involved in, IEP
- AAT2: involved in, IEP

response to salt stress (biological process, GO:0009651)
- HAL3: involved in, IEP PMID:32761275

response to wounding (biological process, GO:0009611)
- CAS1: involved in, IDA PMID:17333023

1-aminocyclopropane-1-carboxylate synthase activity (molecular function, GO:0016847)
- ACS-1: enables, EXP PMID:7809054; enables, EXP PMID:11591146; enables, IDA PMID:11470512

3-aminopropanal dehydrogenase (NAD+) activity (molecular function, GO:0102244)
- AMADH2: enables, EXP PMID:26296314
- AMADH1: enables, EXP PMID:26296314

L-3-cyanoalanine synthase activity (molecular function, GO:0050017)
- CAS1: enables, IDA PMID:17333023
- CAS2: enables, IDA PMID:17333023

UDP-glucosyltransferase activity (molecular function, GO:0035251)
- UGT71A15 (UDP-glycosyltransferase 71A15): enables, IDA
- UGT88F1 (Phloretin 2'-O-glucosyltransferase): enables, IDA PMID:18573104
- UGT71K1 (UDP-glycosyltransferase 71K1): enables, IDA

UDP-glycosyltransferase activity (molecular function, GO:0008194)
- UGT75L17 (Phloretin 4'-O-glucosyltransferase): enables, IDA PMID:27316677

acyltransferase activity (molecular function, GO:0016746)
- AAT1RGA: enables, IDA PMID:24661745
- AAT1GSA: enables, IDA PMID:24661745
- AAT1RGC: enables, ISS
- AAT1GSB: enables, ISS
- AAT2: enables, ISS
- AAT1-GSC: enables, ISS
- AAT1RGB: enables, ISS
- AAT1GSD: enables, ISS

alcohol dehydrogenase (NAD+) activity (molecular function, GO:0004022)
- ADH: enables, ISS

aldehyde dehydrogenase (NAD+) activity (molecular function, GO:0004029)
- Q9ZPB7: enables, ISS

alpha-farnesene synthase activity (molecular function, GO:0052578)
- AFS1 ((E,E)-alpha-farnesene synthase): enables, EXP PMID:14740213; enables, EXP PMID:17140613

aminobutyraldehyde dehydrogenase (NAD+) activity (molecular function, GO:0019145)
- AMADH2: enables, IDA PMID:26296314
- AMADH1: enables, IDA PMID:26296314

molecular_function (molecular function, GO:0003674)
- TL1: enables, ND
- P83336: enables, ND

phenylalanine ammonia-lyase activity (molecular function, GO:0045548)
- PAL (Phenylalanine ammonia-lyase): enables, ISS

phosphopantothenoylcysteine decarboxylase activity (molecular function, GO:0004633)
- HAL3: enables, IDA PMID:32761275

pyridoxal phosphate binding (molecular function, GO:0030170)
- ACS-1: enables, NAS PMID:11470512

Organism: Malus domestica
